Set: PMC11356869__F1
Species: Homo sapiens
Database: Harmonizome dataset PFOCR Pathway Figure Associations 2024
Description: Signaling pathways in osteogenesis and osteoclastogenesis (Pathway Figure Optical Character Recognition, )
Study: PMC11356869
Link: https://pfocr.wikipathways.org/figures/PMC11356869__F1.html
Set type: pathway
Association: protein-pathway associations extracted from figures in published literature
Measurement: association by literature curation

Genes (9):
- SMAD5 (SMAD family member 5)
- CTNNB1 (catenin beta 1)
- BMP2 (bone morphogenetic protein 2)
- NFATC1 (nuclear factor of activated T cells 1)
- RUNX2 (RUNX family transcription factor 2)
- TRAF6 (TNF receptor associated factor 6)
- SMAD4 (SMAD family member 4)
- SMAD1 (SMAD family member 1)
- CTSK (cathepsin K)
